# STO 609

Organism: Homo sapiens
Source: Harmonizome dataset CTD Gene-Chemical Interactions
Set type: chemical
Association: gene-chemical associations by manual literature curation
Measurement: association by literature curation

Genes (12):
RARA NOS2 ACACA CAMKK2 CAMK1 F2 SREBF1 NCOR2 AHR CAMP CYP1A1 STK11

Link: http://ctdbase.org/detail.go?type=chem&acc=C458525
